# positive regulation of potassium ion import across plasma membrane

Organism: Gallus gallus
Source: Gene Ontology annotations
Aspect: biological process
Evidence codes: IBA biological aspect of ancestor; IEA electronic annotation

Any process that activates or increases the frequency, rate or extent of potassium ion import across the plasma membrane.

Genes annotated directly (5):
- ATP1B3 (ATPase Na+/K+ transporting subunit beta 3): involved in, IEA
- WNK1 (WNK lysine deficient protein kinase 1): involved in, IBA
- WNK4 (WNK lysine deficient protein kinase 4): involved in, IBA
- WNK2 (WNK lysine deficient protein kinase 2): involved in, IBA
- ATP1B1 (ATPase Na+/K+ transporting subunit beta 1): involved in, IEA

Identifier: GO:1903288
Synonyms: positive regulation of potassium import; positive regulation of potassium ion uptake; up regulation of potassium import; up regulation of potassium ion import; up regulation of potassium ion uptake; up-regulation of potassium import
Parent terms: is a positive regulation of potassium ion transmembrane transport; is a regulation of potassium ion import
Regulates: positively regulates potassium ion import across plasma membrane
